# Asthma

Organism: Homo sapiens
Source: Harmonizome dataset DISEASES Text-mining Gene-Disease Association Evidence Scores 2025
Set type: disease
Association: gene-disease associations from automated text-mining of biomedical literature
Measurement: association by text-mining

A chronic respiratory disease manifested as difficulty breathing due to the narrowing of bronchial passageways.. Tendency of the smooth muscle of the tracheobronchial tree to contract more intensely in response to a given stimulus than it does in the response seen in normal individuals. This condition is present in virtually all symptomatic patients with asthma. The most prominent manifestation of this smooth muscle contraction is a decrease in airway caliber that can be readily measured in the pulmonary function laboratory.|A form of bronchial disorder with three distinct components: airway hyper-responsiveness (RESPIRATORY HYPERSENSITIVITY), airway INFLAMMATION, and intermittent AIRWAY OBSTRUCTION. It is characterized by spasmodic contraction of airway smooth muscle, WHEEZING, and dyspnea (DYSPNEA, PAROXYSMAL).|A bronchial disease that is characterized by chronic inflammation and narrowing of the airways, which is caused by a combination of environmental and genetic factors resulting in recurring periods of wheezing (a whistling sound while breathing), chest tightness, shortness of breath, mucus production and coughing. The symptoms appear due to a variety of triggers such as allergens, irritants, respiratory infections, weather changes, excercise, stress, reflux disease, medications, foods and emotional anxiety. (Experimental Factor Ontology, EFO_0000270)

Genes (3232):
IL13, IL4, IL5, TSLP, IL33, IFNG, IL6, CD4, TNF, IL10, IL1B, IL17A, CCL11, RNASE3, CXCL8, TGFB1, IL4R, IL9, ADRB2, MUC5AC, IL5RA, CSF2, ORMDL3, CD8A, TLR4,
STAT6, FOXP3, IL2, CRP, CYSLTR1, IL1A, GATA3, CCL5, POSTN, PTGDR2, ADAM33, IL33R, CCL2, EPX, CCL17, CCR3, ALB, TLR2, GHITM, ICAM1, IL22, CCL24, ACE2, CCL26, IL3,
RNASE2, IL18, FLG, TBX21, ALOX5, INS, ACE, ITGAX, LTC4S, ITGAM, FLG2, CXCL10, PDE4A, MMP9, GSDMB, MUC5B, CCL3, NFKB1, CDHR3, IL17F, SCGB1A1, TAC1, ELANE, ATP12A, AKT1,
MPO, ATP4A, MYD88, CXCL1, IL13RA1, NR3C1, PTPRC, STAT3, IFNB1, TLR3, CRLF2, CD86, PTGS2, FCGR3A, CLCA1, FCGR3B, VCAM1, GAPDH, CHIA, CYSLTR2, IFNA1, CCL22, ACTB, TLR9, IL25,
PDCL, FN1, KNG1, IL7, PIK3CD, CMA1, NFKBIA, LEP, TNFSF4, PIK3CG, JUN, CD80, TLR7, CD40, CASP1, PIK3CB, STAT1, CCL4, CHI3L1, CCL20, PPARG, FCER2, IL7R, PIK3CA, PXDN,
PXDNL, HMOX1, SIGLEC8, CFTR, IL17RB, TRPV1, MAPK3, IL31, NPSR1, FCER1A, CHIT1, SELL, LTB4R, CD69, CSF3, ARG1, IL17RA, SERPINA1, CXCR2, GPT, IL1R1, CD19, TRPA1, NLRP3, ITGAE,
HRH1, CD28, AHR, ALOX15, ZPBP2, MTOR, TMPRSS2, IL15, AREG, IL18R1, EGF, PTGS1, NOS2, SYK, CCR7, LTF, CPA3, CD40LG, AGT, ALOX5AP, CASP3, MMP12, SFTPD, POMC, SMAD3,
TIMP1, CCR6, HDAC2, CCR2, LTA4H, CCRL2, NGF, CCR5, CXCR3, ADIPOQ, ICOS, GSTM1, EDN1, NOD2, CTLA4, REN, IRF4, GPX2, ALDH7A1, GPX3, BCL2, CLEC7A, CPA4, ARG2, TLR1,
MYH14, CXCL9, HIF1A, CD1D, STAT5A, FCGR2B, GPX5, GPX7, GPX6, MRC1, PRTN3, GPX8, NFE2L2, KIT, EGFR, CDH1, CD44, SELE, STAT5B, KITLG, LOX, LTB4R2, FFAR2, CLC, SPINK5,
GLCCI1, IL13RA2, HRH4, PRG2, CD276, RHOA, CAMP, OCLN, JAK1, SRC, ELN, CXCL5, MAF, IRF3, FOS, DUSP1, IL1RAP, RETNLB, TLR5, JAK2, IDO1, ALK, HMGB1, LY96, TP53,
SELP, CXCL2, IFNL1, CTSG, PPIG, HDAC9, TRAF6, TJP1, LTA, CXCR4, GSTP1, HPGDS, BDNF, CD34, SMAD2, PRKACB, PRKACA, PRKACG, CCL13, RORC, SOCS3, PHF11, ARRB2, PDE4D, TLR8,
NOD1, VIP, CTNNB1, FCGR2A, NOS3, TNFRSF1A, MRGPRX2, GSDMA, CREB1, IL2RA, TLR6, CD63, TNFRSF4, CXCL11, F3, ITGB2, DENND1B, FFAR3, IKBKB, ARRB1, CCL7, IRAK1, CXCR1, ACKR2, CXCL12,
GZMB, IL6R, SOCS1, AOC3, COPS7A, CD274, SERPINE1, CX3CR1, CD68, IGF1, APOE, PLA2G4A, FCGR1A, CCR1, CYP3A4, MMP2, SPDEF, NPPB, FPR2, AGER, DPP4, LOC102723996, PIK3C3, TACR1, FGF2,
SIRT1, PDC, SFTPC, PTGDR, C5AR1, PTGER4, PRF1, IRF1, IRF7, RELA, ANXA5, MAPK8, CALM3, IFIH1, CCL18, CCL27, SPI1, ATP7A, CCR8, IL11, IL37, AMY1B, HLA-DRB1, CTSS, FGF7,
ESR1, PLA2G2A, LYN, KLRG1, CD209, KLK15, GNLY, HLA-DQB1, REL, CSF1, FASLG, IDO2, RAG1, CALML5, FOXJ1, SPP1, CALML3, CALML6, CALML4, MMP1, PFN4, CYCS, PFN3, IL23R, TMEM11,
CAPN14, IL16, RAG2, MINDY3, CYBB, OGA, NCAM1, RETN, MS4A2, KEAP1, CXCR5, IFNL2, GCG, CX3CL1, SERPINB2, LGALS3, NQO1, STAT4, TNFSF13B, IL1RN, DEFB4A, ENPP3, TACR2, FGF10, CD1C,
CYP1A1, CCL1, EPRS1, MMP3, NELFCD, CISH, IL19, CCL19, TYK2, TGFB2, CD27, DPP10, PLA2G10, PECAM1, GC, CHUK, ADAM17, AMY2A, CD38, PTGER3, TLR10, CD83, IRAK3, CLDN1, ICOSLG,
MAPK14, PPARA, CD163, IL3RA, RORA, F2, AMY2B, IFNA2, C3, JAK3, KLRB1, SERPINB10, CLDN7, CASP8, FAM13A, TRPV4, MIF, ENTPD1, MMP8, IL17RC, THY1, ITGA4, IL9R, HRH2, SLPI,
DUOX1, DNAH8, SCGB3A2, BATF, MUC1, CCL8, ADORA3, TXN, TSC22D3, EMSY, CRH, CCN2, SCARB1, PFN1, IKZF3, CXCL13, TPSAB1, LCN2, TGFA, CD36, ORMDL1, BAX, PLG, KLK11, ANXA1,
MYC, CCR9, LRRC32, CYP1A2, CKM, FGF9, RELB, FURIN, CKMT2, IL2RB, CKB, CKMT1B, HPRT1, GSK3B, GSDMD, ERVW-1, HSP90AA1, C3AR1, CRHR1, CLEC6A, NT5E, ITGAL, PTGES, PTEN, FGF18,
NOS1, XDH, TBL1X, BPIFA1, OXT, TNFSF11, GPT2, SCARB2, IL12RB2, VWF, TNFSF15, LCK, FGF20, RUNX3, RAPGEF3, FGF16, FGF5, FGF6, FGF22, PDE4B, FGF4, HSPA4, FGF17, FGF3, OXGR1,
IL12RB1, PPBP, SPHK1, IL2RG, HLA-DQA2, CCL21, FGF8, ANK1, NOX4, TRPM8, HSP90AB1, FKBP5, BCL2L1, H3-4, H3C13, HLA-DQA1, FIP1L1, H3-5, MAOA, IL17B, ADH5, H3C12, ADAM8, ADORA2A, DOCK8,
HCAR2, GSR, NLRC4, HP, CCK, H3-3B, CYP27B1, HLA-G, TNFAIP3, CYP2C9, TNFRSF18, LAG3, HBEGF, ACHE, TMEM45A, TBXA2R, OSM, APP, IL17C, ERV3-1, IRAK4, BCL6, IL10RA, IL23A, ERVFRD-1,
MAPK13, CASP9, IFNAR1, HMGCR, TNFRSF1B, CCND1, IL31RA, IL26, PLA2G2D, BECN1, SFTPB, MBL2, P2RY2, ORM1, STIM1, MAOB, MMP7, CYP2D6, IFNA17, CTRB1, RAPGEF4, CTRB2, ADRB1, THBD, LALBA,
NCR1, PDE7A, ATG5, PF4, PTAFR, MUC2, MAPK1, IL1R2, BTK, PCDH1, DEFB1, CAV1, TBK1, CXCL16, PRKCA, SELPLG, ANO1, EOMES, HSH2D, AIM2, FCER1G, TNFRSF25, PTH, SFTPA2, PDCD1LG2,
NFATC1, COL1A1, NLRP1, PIGR, ITGA2, IL36R, CXCR6, BSG, MAPK11, CYP2C19, GNAQ, HAVCR2, CD9, ACKR4, NR1I2, FAS, TIMD4, HDAC1, HSD11B2, HHIP, MX1, TIRAP, HDC, GHRL, TFRC,
BCHE, IL38, STAT2, IRF5, IL24, SPTLC1, PI3, SPTLC2, SMAD7, TNFAIP6, GATA1, HLA-B, PYHIN1, SLCO6A1, NMUR1, MAP2K1, KDR, NTRK1, ESR2, PDCD1, MAPK12, AGTR1, FYN, NPS, S100A12,
ALOX12, IFNA5, MAVS, NMU, TPT1, SPTLC3, CD3E, P2RX3, PDGFRA, CDH17, P2RY12, EGR1, IL32, CEACAM8, IFNA13, CD5, IFNA4, AQP5, PDE5A, APOA1, ORMDL2, NPY, CD1B, FOXO1, EIF2AK3,
CDC42, PTGER1, NCF1, IKBKE, CTSL, DUOX2, CTRL, IFNA21, MUC4, IRF8, IFNA14, CD200R1, OXER1, IFNA6, PPARGC1A, IFNA10, IFNA8, IFNA7, FUT2, SPHK2, SCP2, PLAT, HGF, ERBB2, WDR36,
A2M, IFNA16, CYP2R1, S100A8, EIF2AK2, FLT3LG, NFIL3, CCR10, ADA, CTSB, IKBKG, EPHX2, CD207, TNFSF10, PLCG1, EP300, IFNGR1, PTGDS, IVL, NRP1, KRT5, KLRK1, B2M, AOC1, NOTCH1,
CD2, S1PR2, CCL23, TGM2, TREM1, MGAM, PTGIR, MME, ITK, NFATC2, CEBPB, NR1D1, GZMA, KCNA3, IL21R, CTSC, CXCL3, HRH3, PARP1, ANGPT1, MS4A1, TIMP2, SERPING1, ADAM10, NOX1,
CYP24A1, AGTR2, PPP1R14A, PGAP3, ID2, DEFB4B, CDH26, CST1, TGFB3, SLC26A4, DCN, TGFBR2, BGLAP, CD1E, CYP2E1, KCNN4, EPHX1, INSR, PCNA, GPR17, TGFBR1, NPPA, CD1A, LDLR, KAT2B,
MMP13, STUB1, EPCAM, DNMT1, FCGRT, C4A, JAG1, RIPK1, ICAM3, CD81, FOXO3, RAD50, HSPA5, CADM1, SI, XBP1, BORA, CYP1B1, PADI4, LGALS9, GPR32, MOG, NFKB2, IL10RB, CDH5,
CCL25, FPR1, CARD9, DEFB103A, LAMP1, ENG, ATF6, S1PR1, RPS6KB1, GLB1, IL17D, CLEC4C, FOXA3, ADORA1, EPO, PRDM1, REG3G, FGF13, SOD2, LRRC3C, PPARD, IL22RA1, GUSB, SIGIRR, MPPE1,
PLAU, CMKLR1, OAS1, RIPK2, CLDN4, ITGB1, SDC1, PTX3, CSN3, GRK2, TAC3, LY75, AIRE, LY75-CD302, FOXA2, TCHH, MB, SERPINB1, ZAP70, P2RX7, ATG16L1, CD200, GPR65, POTEF, SMAD4,
RHO, MUC7, CSF1R, ISG15, SAG, APOB, TRAF3, IFNAR2, TOLLIP, ABCA1, ITLN1, IL36RN, HLA-A, CDH2, NR3C2, EDNRA, BACH2, IRAK2, ADCY9, C5AR2, VIPR2, SAA1, TCF3, DHX58, FCAR,
P2RY14, AVP, WNT5A, BCR, SLC6A4, HLA-DRA, RUNX1, HDAC3, SPATS2L, GRB2, SLC2A4, GPX4, CLEC16A, CD74, GATA2, KLF4, ORAI1, HLA-C, GCLC, IL18RAP, SFTPA1, S100A7, IFNLR1, ADORA2B, KAT2A,
S1PR3, COL3A1, ATF3, PYCARD, COL1A2, THBS1, F2RL1, HSPB3, CXCL6, MAP1LC3B, IL27RA, LIF, EDNRB, TNFRSF9, ITPR3, TNFRSF8, ACKR1, ANPEP, FLT1, CD24, ALOX15B, SAA2, NOTCH4, P2RY6, PIK3C2A,
PRL, DUSP12, PLA2G7, LGALS9C, SST, DNAH5, CLCA2, IRS1, GFI1, LGALS9B, FSTL1, PTPN11, TNFRSF10A, NGFR, KLRD1, NKX2-1, HLA-DPB1, PDGFRB, TAS2R38, OPRM1, FUT4, SLC22A5, SOD3, SIRPA, PER2,
TRPV3, ERN1, TRPC1, BGN, TNNI3, ZBTB16, CCL15, TXNIP, SOCS5, HSPD1, PDE4C, SNAI1, LCP2, LTBR, IFNL3, GLP1R, CHRNA3, INPP5D, NFE2, FABP4, ATG7, ROCK1, CTCF, KIF3A, DSG1,
NOTCH2, ITIH4, VTN, KRAS, PON1, MEFV, CD33, MADCAM1, FFAR4, TRPC3, ETS1, ITLN2, ITPR1, TOR1A, RYR2, ACSL3, PLCG2, PPP1R12A, TXLNA, CEACAM5, LPO, AR, CRISPLD2, NCR2, HLA-DPA1,
G6PD, CYP2B6, VAV1, IRF9, FFAR1, CEBPA, CD300A, H2BC21, TMEM37, CGAS, PGF, DICER1, NKRF, IFITM3, H2AC1, H6PD, PPIA, KCNMA1, RSAD2, TCF7, MCL1, BCL2L11, PNLIP, SLC26A9, ENPP2,
NAMPT, SFRP5, CREM, LEPR, TNFRSF14, CLEC4E, SNCA, CDSN, CLOCK, HNMT, SCNN1B, CLDN2, MARCKS, IGF1R, ABCB1, CSF2RB, RAC2, SIGLEC1, MERTK, TRPM5, GPR135, PRKG1, CLCA4, TPM3, ITGA2B,
MED28, ABL1, HAVCR1, CTNNA3, CD101, P2RX1, XCR1, ICAM2, TRPV2, PYY, DNASE1, PCSK5, OSMR, VCAN, NR1H4, NTRK2, SOD1, MBP, IL6ST, MYH11, CR2, COMT, ASCL3, TNFSF14, TG,
TNFRSF10B, ANGPT2, TEK, SLC2A1, AXL, CDKN1A, GJA1, GNAT3, SERPINA3, TPSB2, CARD11, MUC22, CDKN2A, LUM, TNFRSF11B, CD55, TNFRSF13B, IFNGR2, SDHC, XPR1, F11R, NR4A1, HAS2, NCF2, LTB,
ADM, GSTCD, IGFBP3, ADRB3, SLCO2B1, DEXI, NFKBIB, CYP2A6, KCNH2, MAP3K7, CSF2RA, RGS2, CBS, BATF3, AHRR, USP38, PF4V1, TPO, S100A9, KLK5, NFKBIZ, ADCYAP1R1, AIF1, TFF2, RABIF,
DNTT, CYBA, MYLK, SGK1, MMP10, CD48, EPAS1, P2RX2, NLRP6, LAT, VIPR1, OLR1, F2R, XCL1, BPIFB1, CIITA, CFP, S100A4, SREBF1, IL17RE, BMPR2, IL27, EHF, CASR, GCLM,
GLRX, TNFSF12, PINK1, PANX1, CREBBP, GPR68, KLF2, CLDN3, TNFSF8, AQP3, OSTF1, IL18BP, SEMA4A, TJP2, LBP, CYP3A5, BTNL2, BIRC5, PLAUR, CD93, SERPINA6, TRPC6, BPI, ZFP36, MAP3K5,
TTC4, CFL1, IL20RA, PEBP1, CST3, CLDN18, KLRC1, TAGLN, CTSK, TH, TIGIT, ANXA8, SHH, BCL10, PTPN22, ITGB3, TBXAS1, CLDN5, RUNX2, CYP2C8, SERPINB4, IFIT1, IGF2, HHAT, C4B,
HTR2A, AGR2, CALR, MAPKAPK2, GRP, GOT2, VEGFC, NCF4, KLK1, PLCB2, INPP4A, KRT14, PTPN1, MLKL, SERPINF2, CRY1, CRYZ, MAPT, PTK2, TYR, P2RY13, GNA12, TPSD1, TTR, MSR1,
HCK, ENTPD8, MAP2K3, SPN, NTF4, EGR2, PKM, FLT3, AKR1B1, HTR1A, RYR1, LPL, PLEK, TNFRSF13C, P2RY4, ADCYAP1, LOC102723407, IREB2, MYB, FADD, SLC22A4, AOAH, CTSD, CYP19A1, HSPB1,
CDK2, XIAP, UCHL1, ELP5, THSD4, HSPG2, RBPJ, CD47, BMP4, H2AC20, CRHR2, DPP9, CD46, S1PR5, TYROBP, BDKRB2, P2RX4, HAMP, UGT1A6, TBP, H2AC18, HDAC4, CLU, NTS, SMPD1,
ARNT, RARRES2, DNAI1, GPR35, RIPK3, CHRM1, UCP1, ITGA1, HPGD, FTO, H4C6, PGR, ATM, S100B, TRAF1, IKZF1, SIRT3, CHRM3, CP, CHRNA5, COL18A1, SNAP23, MAPK9, PLA2G5, SCD,
ADRA1B, TERT, LAP3, ABCA3, HLA-DRB5, PIM2, ALPL, HSD11B1, DBT, YY1, GDNF, ELAVL1, BCL11B, OAS2, TAB2, PLEK2, CST4, LMNB1, AICDA, CHI3L2, S1PR4, ABCG1, MMP14, ENTPD3, CHAT,
BACE1, ACTA2, H4C7, ACAN, NLRP12, NR0B2, CSN2, LMNA, MTHFR, TNFSF18, SLC5A2, IL15RA, SERPINB3, JUND, CD247, TPH1, MARVELD2, GAST, GDF15, SEMA3E, ENO1, SHBG, LPAR1, SP1, DDIT3,
FGF1, EZH2, TMC6, HSPA1B, SLC26A3, DRD2, GYPA, EZR, ULK1, HSPB2, CR1, FBXL7, DNMT3A, MT1E, CTH, PGLYRP1, C1S, MALT1, SQSTM1, FOSL2, PCSK9, CASP7, TRADD, PRKCZ, ZEB1,
FADS2, HLA-DMA, IKZF4, GPR183, TREM2, AMBP, SLAMF1, NTF3, CD22, ABCC1, CD70, FKBP4, RGS13, RAD51B, CFLAR, BST2, DROSHA, ABCG2, UGT1A1, ADAM19, RGS18, TET1, DNMT3B, SLC35A2, VEGFD,
HBB, PER3, PTGES2, PTK2B, GPR132, DNASE1L3, C5, GSDME, LILRB4, BCL3, ERN2, CXCL17, VCL, HCRT, SCN10A, TIPE2, RHOT1, SH2D3A, TAB1, ALDH18A1, HLX, ORM2, IRS2, MUC6, PPP1CA,
SERPINE2, NCR3, KLK3, P2RY11, JAG2, CFB, WAS, TNIP1, TSG101, TFAM, MMEL1, CFL2, CCR4, SEPTIN4, PTGER2, SH2B3, SLC11A1, HNF4A, TMEM232, APAF1, IFIT2, GNRH1, SOX2, IFIT3, ADIPOR1,
CSF3R, PIK3R1, TSPO, IL20RB, DLL4, OVOL1, ID3, KLKB1, ROCK2, GAD2, ZFPM1, MARCO, CLEC9A, MCIDAS, CALCR, KLK7, BRD4, ARMCX2, PPP1R3A, BRAF, UGT1A4, UGT1A10, CD177, NDFIP1, GFAP,
JCHAIN, TRAF3IP2, PJVK, CASP5, THPO, PRKN, ANXA2, LRP1, SOX9, LPAR2, RPTOR, DUSP5, PPAN-P2RY11, DERL1, RARA, TRPM7, RGS4, MFGE8, AZU1, TXK, GSTM2, ODC1, LYVE1, PAEP, PRKCQ,
PTGIS, TIMP3, MSTN, CD226, ANG, BMP2, UGT1A7, ITGB7, MICB, HBD, DKK1, FOSB, LEF1, VASP, TRPC4, CHGA, UGT1A8, NOTCH3, TYRO3, ARL6IP5, RAMP1, ACTA1, HDAC8, B3GAT1, MUC19,
RPS6KA1, PRKCD, PDE3A, GAS6, SYP, CYP27A1, TRIM21, MX2, CA2, MYL12B, SEMA7A, HRNR, PGM3, CRY2, IFITM1, FOSL1, SERPINC1, RPL13A, CDK4, NEK7, MSN, ADIPOR2, MDM2, CD79A, IRGM,
GPR18, NPR1, FGFR1, HDAC6, BRCA1, ACP5, DIABLO, PDGFB, TXNRD1, DNM1L, UGT2B7, MGST2, SCGB3A1, HLA-DOB, TMPRSS11D, CST2, KRT19, GNA15, CANX, CD59, ATG12, IL21, CD52, ITGAV, GSTA1,
IKZF2, CPT1A, ENO2, SIRT2, LILRB2, CACNA1C, PLCB1, SOCS2, SRGN, MFN2, TXN2, AGO2, CCNO, SHC1, BIRC3, KCNMB1, SH2D3C, SHPK, WNT3A, CDKN1B, GSTM3, PRH1, NFKBIE, KCNN3, HSPA1A,
FADS1, MAPK7, HLA-E, MYOM2, IL36G, TYRP1, IRF2, TFF3, PRSS33, PRDX6, PTGFR, RARS1, HPX, P2RY1, ESCO2, GPR55, CEBPE, KRT18, PRSS3, PRDX1, LIPN, NAIP, SUCLG2, SNAI2, PRH2,
SEC14L3, TPSG1, ALPI, BHLHE40, GSDMC, COL17A1, ALDH1A2, MAP3K8, TNFSF9, ESCO1, SCIN, ACOT7, C1R, PRKD1, NOX3, PVALB, EREG, PLA2G1B, COL4A3, TNXB, RNASEL, F7, UCP2, TACR3, CCNL2,
CSN1S1, CYP2C18, IGFBP2, CASP4, PLXND1, PDGFA, HLA-DOA, GP6, MUC20, STAB1, FGF21, TRPC5, CNR1, FBLN1, TNFRSF6B, OAS3, LCN1, GPR15, S100A1, PSMD5, CEBPD, RNASE1, UGT1A9, IPO13, PDPN,
IFI16, PDE3B, ZC3H12A, CCL3L1, PXN, TET2, COL26A1, APLN, SRF, GPR4, GLI1, BTLA, TAGLN2, HSP90B1, GPER1, ANO2, NLRC5, CALCRL, DDAH2, OASL, SPRR2B, DEFA3, NTSR1, SLC6A3, VKORC1,
DNAI2, FABP2, UGT1A3, ALOXE3, MET, NFATC3, PRMT1, CD244, FCN1, TSC2, CBL, SIRT6, BDKRB1, DHFR, AP5B1, TAS2R14, ADAMTS4, KDM6B, CD58, MUC16, F10, KCNK3, MYOCD, CLEC10A, CFH,
DEFA1B, FGR, RAF1, LDHA, NPAS2, TAS1R3, GPR84, MUC13, FCGBP, CCNB1, SPRR3, BNIP3, VIM, OPN3, GSN, FTH1, LAT2, MMP25, SCT, LPP, CAMK4, CYP51A1, MYLK3, FBN1, CKLF,
ACOD1, ITGB4, FST, PNOC, ATF4, CD3D, LRBA, CXCL14, F13A1, ALDH2, LRTOMT, GPBAR1, TAS2R46, TCF15, TLN1, DUSP10, KL, SLC2A2, PRSS1, POU2F3, CETP, OXTR, CD6, CDK1, CSK,
DDAH1, GOLPH3, RGS1, RAB5A, SPRR2A, MCAM, KRT8, SDHB, TRAF2, TJP3, NCOR1, MECP2, C1QA, SIGLEC14, STIM2, ECE1, BMP7, PPL, NEB, CD300LF, DST, NPNT, CCN4, JAML, CCNA2,
CPN1, CDH13, RPS6KA5, FGF23, ZBTB10, GZMK, ZSCAN31, ITGA6, RASGRP1, DLL1, ATP2A2, AKR1C3, RDX, FAAH, IL17RD, PLA2G4C, OGG1, ADAM9, CHRM2, IFI6, ADAMTS3, ILK, H1-1, WASHC2C, PRDX2,
GGT1, RSPH4A, CYP4F2, SPARC, CYLD, TAS1R2, CCDC40, PTGES3, KRT10, TRAF5, TPMT, POU5F1, HTR1B, MT2A, LAMP2, AFP, LYZ, GRN, KLF5, TGM1, SUCO, CYP3A7, ADAM12, IFI27, SLC39A8,
LMNB2, PDCD4, TNS1, RPLP0, TCHP, MAGEH1, CCNA1, KRT6A, SUCNR1, MMUT, LPCAT2, UGT2B15, KRT1, TICAM1, CSH2, IL36A, CLEC4D, GTPBP4, CARD14, REG3A, HLA-DMB, DNAH11, UGT2B4, PFAS, TNFRSF12A,
NFAT5, NLRX1, LRP5, STK11, SP3, HAS1, NLRP4, ALCAM, ADK, E2F1, PLA2R1, GGT5, DDIT4, KLK2, SOX3, CHRM4, TRPM6, NR4A2, TDO2, TGFBI, SLC18A3, EIF4EBP1, ETFA, RRM2, HCLS1,
KRT13, FABP5, CYP2J2, FGL2, UGT2B17, PITRM1, MUC21, RASA1, KLK6, TAGLN3, RHAG, PAPPA, RXRA, SLCO1B1, HAS3, AKT2, RAB27A, RRM1, IFNE, PELI1, HLA-DQB2, ALPP, TPI1, ORAI2, PIWIL1,
HYAL1, TGFBR3, UGT2A2, RICTOR, EEF1A1, IL36B, PSMD3, APCS, G6PC3, ADGRG6, UGT2B10, TRPM4, G6PC2, PIWIL4, PSMB8, NCOR2, LIPE, EIF4E, CLEC4M, HMOX2, PRSS57, SERPINF1, PARP14, TAS1R1, MC4R,
PLA2G3, FLNA, CSH1, CUL3, NR1D2, NAT2, DHRS2, CNR2, PLA2G2E, COL5A1, CDK5, SLC9A3, UBC, PNMA3, PTS, UGT2B11, IFT57, NAALADL1, PTPN6, PTPRE, UGT2B28, DHCR7, PROM1, DPP8, GCGR,
HSPB6, SATB1, TRPM3, FOXI1, OR2B3, NOX5, FBXO32, PSEN1, GLS2, GP1BA, HRAS, CASP14, UGT2A3, ANO6, ZBTB46, BLNK, SMPD3, ADCY10, CKAP2, UGT1A5, CFD, KLK14, GP2, HTR2B, ARHGEF1,
RBFOX3, TRPV6, COL6A5, P4HB, TNNT2, PARK7, PNMT, MMP16, CYP11B1, PRKCB, GATA6, HSPA8, DMBT1, COTL1, AAK1, CD3G, TPRA1, GNGT2, IFI44L, TCF20, DRD1, DACT3, EGLN1, CMTR1, SIGLEC6,
SEMA3A, HDAC11, ALPG, KRT33A, SERPINH1, ATG3, ADCY6, POU2AF1, FBXO8, ORAI3, DUSP6, RPTN, GH2, GRAP2, TFEB, ASB3, HMGA2, SLC6A19, ACSL4, ECM1, PIK3R5, MCU, TNFRSF11A, ESAM, ABCC8,
ITGB6, HNRNPD, FLT4, TNFSF13, CTF1, BIRC2, ADGRE2, PREP, MMP28, PPP3R1, CARMIL2, WNT1, RSPH9, VNN1, PAX5, CYP17A1, SDC4, SCN9A, RPS6KB2, ALDH1A1, MBD2, PEPD, TBXT, RBP4, CPB2,
FCN2, CNTF, MYL9, YAP1, HTR2C, SLC25A46, DCANP1, GBP5, NIBAN1, IFRD1, SLC25A18, MUC15, CYP11A1, CD7, SLC12A2, CAPN1, DHFR2, DEFA4, TUG1, CTTN, SNRNP70, SREBF2, VAMP8, TTN, RAB11A,
SLC38A5, CEL, GTPBP1, LPCAT3, RGS12, STAG1, MAP2K6, RBL2, GBP1, AFDN, TNFRSF21, NOG, TWIST1, ZNF341, AMH, LCT, CH25H, AXIN1, TAS2R10, PPARGC1B, PPP2CA, LRP2, TMEM219, RARB, TANK,
NEDD4L, TSBP1, PCDH20, XPO5, HYAL2, NAAA, CD72, SH2D1A, RGS5, EDN2, LOXL2, TCF4, TMEM79, PDZD4, POR, PTCH1, PSMB9, SLC6A20, IFI44, S100A6, YWHAZ, LPCAT1, ENTPD2, IFNK, ANGPTL4,
WNT7B, FOXP1, PSEN2, CCDC39, F8, ADCY2, VDAC1, LGMN, LPAR3, RSPH1, LILRB1, P4HA2, BLK, USF1, ADSS2, ADRA2A, ACKR3, LGALS4, TBX1, SCN11A, FOXP2, PGA3, GH1, RTN4IP1, DEGS1,
MPST, LILRA4, ZBTB7B, PCSK1, CTSH, EIF2S1, DGKA, ATF2, MID1, HBA2, LTBP1, HNRNPC, SARM1, APOC3, NUCLEOLIN, CARD10, PGA4, PRXL2A, GPKOW, PSMA7, GSTO1, RET, TFPI, PGC, MRGPRD,
IL34, RACK1, SP7, SLC7A11, SLCO1A2, LIFR, FAT1, SIGMAR1, MAP1LC3A, APOBEC3C, ZEB2, CSTA, IL12B, MGST1, NCOA2, MAFB, PHGDH, ERBB3, H1-0, TLN2, DEFB104A, PLA2G12A, LGR6, PDYN, MAP1A,
ADCY3, RGS16, DNAH9, KLF15, PROS1, DRD4, IGFBP1, NTAN1, SLC5A8, ST14, NF1, NLRP10, MRPS7, CES1, ACACA, FGB, CERK, LZTFL1, CACNA1A, ABCC4, GDPD3, FOLR2, EGR3, DGCR8, FGFR2,
CEACAM6, LY86, BCKDHA, LGALS7, NKG7, SPAM1, KCNQ1, EHMT2, EBF1, BLVRA, SPTSSA, GAN, CYP4F3, GDPD1, GRIN2B, OLFM4, CALCA, NFKBID, DOCK1, PPIB, GSTO2, CCL14, EDN3, KRT16, RHEB,
SLC5A1, BAZ2B, TP63, RGS10, FOXA1, SRY, NECTIN1, APOM, RNASE7, MAP2K4, STC1, GABARAPL1, TFDP3, D2HGDH, SUOX, EBI3, SULT1A1, ADAMTS5, ERBB4, TAS2R5, TMEM196, B3GAT2, NMUR2, LGR5, CLDN8,
TAB3, GLS, SRXN1, CCL4L2, ADRA1D, DEFA1, FDFT1, KRT7, BCL2A1, NCOA1, GADD45A, LRRK2, C1QB, CTSE, CCL16, RPL32, PLIN2, ALOX12B, KLRC2, SOCS4, STING1, HBA1, NANOG, SIGLEC7, CASP6,
SUMO1, STAB2, PTPN2, CA4, SLC6A2, H1-5, ARTN, TRIM8, TIMP4, SULT1C4, PGK1, S100A11, PCSK7, FTL, INTS12, PRKD2, PID1, FOXM1, P2RX5, FOXO4, CD53, GRK5, BRCA2, CASP2, GADD45G,
EEA1, IL22RA2, SMARCA4, HBE1, MITF, LGALS7B, ADCY8, GNA13, CEACAM1, FASN, PEG10, MASP2, SPIB, SMPD2, RPS26, PIEZO1, MAP3K1, DOCK2, BTN3A2, EIF2AK4, MMP24, GAL, TLE4, MYOD1, GNPTAB,
PGLYRP4, PROCR, TUBB, TUB, MATK, LIPC, SETDB2, PRKD3, DLG4, PPP6R3, PLK1, FMR1, TAC4, SMAD6, CTNNAL1, AKAP13, TAS2R39, CLEC4A, F9, NMB, CDK6, UNC93B1, APOL1, EDAR, MGLL,
ADAM15, ADAMTS13, NUBP2, PLCB3, PI4KB, H2AX, PPIF, SLC7A2, MYL2, SLC30A8, CD82, CYP7A1, GZMH, BMP1, P4HA1, CDKN3, NES, ARF6, RGS21, RGS8, CLCN3, RPS6KA3, SPINK7, HTT, FOXF1,
TIPARP, SLC18A2, AQP1, CGN, DUSP4, DBH, RTEL1, TLCD3B, MEF2C, RIN3, RASGRP4, NLRP7, XPO1, UNC13B, RC3H1, PPIC, RHOB, SLC25A20, C1QC, PIEZO2, SOST, TRAT1, SCN5A, IL4I1, GLUL,
PRKDC, GIP, DEFB104B, PGLYRP3, PGA5, GATA4, WNT4, ROS1, TSHR, ADRA1A, CALD1, FPR3, PVR, ST6GAL1, AQP9, RORB, SPNS2, PDE1A, VSIG4, SLC3A2, OR2AG2, ATG14, KANSL1, CD300LB, RXFP1,
SLAMF6, ADCY5, ACOX1, KRT4, CDR2, TCF7L2, SERPINB6, MKI67, NEFL, DDX53, MILR1, AKAP5, RPS6, GSTT2B, RAP1GAP2, PDLIM5, TBX4, PNPLA2, BHLHE41, RAC1, CTSV, FGA, MAML3, SFRP2, SLC29A1,
PRNP, MYO1G, PLA2G6, DSP, ETS2, NR1I3, ELOVL5, CCN1, FYB1, NR1H3, WNT2, C4BPA, PTHLH, FIS1, SDCBP, SRSF1, NEURL3, CRTAM, MASP1, MUC12, TRAF4, SPON2, CDX2, GAB2, CPE,
AGRN, VTCN1, PDIA3, KCNA5, SLIT3, CD151, WNT10B, DDT, GPR119, SULT1B1, ADGRL3, SLC6A12, ANKRD27, PYCR1, CHID1, CAMK2G, TRIM32, ALDH3A1, SGPL1, MARVELD3, COL2A1, ACTL9, PDE1C, KRTAP1-1, NLRP2,
GAD1, NCK1, MYOG, HNF1A, PLD2, PKDCC, KIR2DL1, NDFIP2, KCNJ11, EEF2, GFER, TMPRSS15, VEGFB, GIMAP4, PROC, STIP1, STARD3, LRMDA, FLCN, HLA-F, SCGB1C1, GLT1D1, PPT2, PPP1CB, NPC2,
MC3R, CTNND1, COL15A1, TTPA, PSIP1, SYT2, MAML2, MSRA, KLF6, DHODH, MFN1, KRT76, MFAP4, CD14, COX4I1, POLR2B, GABARAPL2, CD5L, LPAR6, S100A2, TRH, BRD2, ARHGEF12, NID1, NACA2,
TXNDC9, ISG20, ACTG1, SEMA4D, PMAIP1, DRD3, TMEM201, DNAJB1, HSD3B1, NTRK3, MAML1, KIR3DL1, PSMB10, VAMP7, NRAS, CHEK1, METTL3, SULT1C3, ADAM22, SCNN1G, APOA2, UCN, TRPV5, TNFAIP2, POLR2A,
SIGLEC5, DSG3, CDKN2B, ESM1, SLAMF7, NLRC3, SERPIND1, SESN2, GBP2, SLC38A3, NCOA3, NEIL2, ADH1B, GSTA2, HDAC5, ABCC2, ASIC3, SLC2A3, SUGCT, USP18, RGS17, ACLY, TET3, CA1, ADGRE1,
TRIM63, FKBP1A, DCD, ACO2, GLRX2, FCN3, TCN1, IFITM2, ENPEP, S100A10, SLC16A1, PTPRN2, EDDM3B, SLC15A1, HK2, MRC2, CCHCR1, EPHA1, F2RL3, WFDC1, PRSS2, B4GALT5, TRPM2, CST7, RARG,
LRPAP1, HSPE1, TOP2A, HTR7, RGS6, RGS11, ACRV1, FLNB, KLF10, THRA, PLAAT3, CYFIP2, HDAC7, VAMP2, PDE7B, ID1, JAM3, CDIPT, SLC22A3, TIMM8A, CORO1A, IDH2, SLC26A5, SLC1A5, ALDH1A3,
ADAMTS1, IAPP, RGS20, VGLL1, OCA2, LRP6, PLXNC1, EGLN2, PFKFB3, SMURF2, CALCB, KIR2DL3, CRNN, SLC30A10, LDHC, STX4, GJA4, MYH6, GHRH, ART1, WIF1, HOPX, TAT, PRDX5, FAM181A,
TAS2R4, ZNF683, IDH1, MAP3K13, UGCG, SIGLEC9, IER3, CARD8, RPS6KA2, PSAP, TCF12, AOX1, ACR, IL1RAPL1, SELENOK, ITGA5, LGALS12, TGM3, FOLR1, TMSB4X, TICAM2, LPA, CD2BP2, MAS1L, PAF1,
GPR31, NDUFAF3, SMAD9, PLIN1, AHSG, OXCT1, PDE6B, TNFRSF17, COMP, DMD, AGFG1, TNFAIP8, AKR1C1, ESRRA, CLEC11A, PDPK1, OTULINL, PDE10A, AZGP1, ADAMTS2, KCNA2, IGBP1, DGKZ, ZFYVE9, RPS18,
BICD1, ABCB4, CACNA1F, OAT, ITCH, DNAAF3, CACNA1D, SOCS6, KRT6B, ACO1, KPNA4, SLC7A5, SDHA, HYDIN, SUV39H1, CYB5B, FCRL3, CD84, MAP1B, CXADR, ASCL1, SORD, LNP1, SOX5, AKAP1,
OSCAR, TRIM25, HARS2, GYPC, GLI2, TMPRSS4, KIR2DL4, MDC1, DACT1, TYMS, HTR1D, PDE2A, RGS19, DPEP2, CD79B, PCSK1N, KCNA1, EXT1, KRT17, TRIM27, LPAR5, CD160, MDK, AGRP, ZNF432,
MAP1S, SEMA3D, LELP1, PLA2G2F, CERS2, SLC11A2, WDR5, MREG, FNDC5, LPAR4, FUT3, FIBCD1, CD164, INHBA, SORT1, GCK, DUSP2, KHSRP, NPPC, APLNR, SLC40A1, PSORS1C1, ASPG, SOX4, MTR,
MRTFA, MEST, MVK, BAK1, FRMD4A, PDE11A, LGALS14, RGS7, FOXP4, SLURP1, ASS1, ATPAF1, PAK1, BPIFB2, NR4A3, COL4A2, SPRED2, HDAC10, ESRRG, POU2F1, SHARPIN, TIMMDC1, KYNU, HYKK, WT1,
ATP11A, NPM1, NEDD4, CD8B, PMCH, C6orf89, TAS2R1, EEFSEC, XRCC6, MUSK, SIGLEC10, LGALS1, RERE, POU2F2, HTR3A, BST1, NRG1, TOX, ACVR1B, UTS2, EEF1A2, DUSP22, GPI, COL4A1, ZNF77,
AQP7, EDA, IGFBP5, KCNK6, LGALS8, CCDC38, FAP, NECTIN2, FBXL19, HVCN1, PRKCE, CLDN23, CASP10, CTCFL, LCP1, TUFT1, GSTM5, PTPRN, IGF2R, LOXL1, IL1RAPL2, TAAR1, PIN4, SIRT7, SART1,
BTRC, TDG, XRCC1, CPT2, FBL, DCT, TAS2R20, LRG1, UNC13D, LRRC8A, PIM3, VSIR, MPL, CLEC12A, F5, DAPK1, PIAS3, STAR, ZNF862, ASIC2, ITGAD, PCSK6, SMAD5, JMJD6, ANK3,
SPPL2C, USF2, ECE2, GPR42, CA3, SKP1, BTN1A1, SLC5A7, RENBP, PTPRJ, SLCO2A1, IHH, LIMK1, ALLC, KDM1A, SERPINA5, INHA, CRK, BIN1, BMX, NFATC2IP, PDX1, KRT15, ADAMTS12, NEU1,
KLF13, CAMKK2, SCNN1A, SMO, FGD3, CACNA1S, ADI1, IGFBP7, MAP2K7, DR1, SFRP1, PRR5L, AXIN2, PLA2G15, PLXNB2, CLDN10, PDGFC, LCAT, CARM1, SYNPO2, HTR1E, GP9, BTC, FOXN1, CCP110,
IZUMO1R, ACOXL, PDGFD, PM20D1, EGLN3, STX3, EFHC1, ADAM28, MARCHF1, HFE, OR1D2, PLXNB1, ADAR, ADGRB1, PDCD6IP, UBE2N, UBE2S, APOH, TTC38, FDPS, JUNB, MEX3B, SERPINA4, COL5A2, EIF5B,
KLRF1, MAP3K14, HIF3A, DHX9, FZD6, IL11RA, LSP1, CLEC5A, CYP2F1, INSIG2, TECR, CBFB, ARMC2, PCLAF, CDKN1C, TAS2R3, BAG6, SKP2, CCND2, DOK2, FGG, DLL3, GSK3A, MRGPRX1, TIAL1,
SSB, ACVR2B, DCLK1, HTN3, BANF1, APOBEC3B, NAPEPLD, ITGB8, SPRR1A, SNAP25, CUL5, SIN3A, ANK2, CD300C, HSPA9, SELENOP, NPY1R, ATG13, RBX1, APEX1, RNF5, FGD1, TXNRD2, FYCO1, MS4A3,
THRB, SOS1, TAGAP, SLC9A4, NPR3, LIPG, CYB5A, GRIN2A, HBS1L, CS, CAMK2N2, TAS2R19, HAO1, APOC1, RFX2, AURKB, CPT1B, WNT11, PAG1, EPB41, PI16, TOP1, TFF1, GFM1, PIK3R2,
FCRL5, LHCGR, ZMYND10, PAH, LIME1, FHDC1, IGFBP4, UBE2K, RCAN1, HPSE, CLEC1B, C1QBP, CSNK1E, SELENOS, SERPINB9, PIR, PARN, CMPK2, MINK1, SMN1, CAPN2, MGST3, ERAP1, TNIP3, SIX1,
KISS1, GATM, MYL6, SIRT5, KDM6A, FMOD, EFS, KCNJ2, DSG2, TUFM, MAG, RGMA, GRK1, FRMD6, GRM5, RNF31, CYP26A1, CYP4A11, PYDC1, DUSP8, METTL24, MAFK, THBS2, TAPBP, GPC1,
MGP, GADD45B, SEC14L4, EXOC3, TRIB1, SULT1A4, MPEG1, MAFF, FLOT1, CHD7, CNTNAP2, HAAO, USP4, CHRM5, SDF4, PIM1, DSC1, AQP2, APC, ARAP3, NRF1, LDHAL6B, MRPL58, UGT8, CA9,
VEZF1, FCRLA, RAP1A, CLPP, PRDX3, AKT3, ACSL1, ADRA2C, PRSS8, TARDBP, ZBTB32, TIMELESS, CSMD1, PARP9, RFX3, RBM8A, MGMT, OGN, TEF, CHEK2, IQGAP1, PDS5B, BCL11A, CERT1, LYZL1,
EMCN, CCND3, EPHA2, TRPM1, SPINK6, GCAT, ANO3
